dysostosis
Danio rerio, Alliance of Genome Resources disease annotations

A bone development disease that results in defective ossification of bone.

Identifier: DOID:1934
Synonyms: dysostoses
Parent terms: is a bone development disease
Child terms with annotated genes: spondylocostal dysostosis (15); brachydactyly (20); acrofrontofacionasal dysostosis (2); acrofacial dysostosis (2); contractures, pterygia, and spondylocarpotarsal fusion syndrome (3); frontonasal dysplasia 1 (1); Cenani-Lenz syndactyly syndrome (1); Laurin-Sandrow syndrome (1); Klippel-Feil syndrome (4); synostosis (151); acrodysostosis (3); Rubinstein-Taybi syndrome (7); focal dermal hypoplasia (2); orofaciodigital syndrome (16)
Evidence codes: IEA electronic annotation

Associated genes (7):
- bmper (BMP binding endothelial regulator): implicated via orthology, IEA based on BMPER (Hsa)
- dlb (deltaB): implicated via orthology, IEA based on DLL3 (Hsa)
- dlc (deltaC): implicated via orthology, IEA based on DLL3 (Hsa)
- efnb1 (ephrin B1): implicated via orthology, IEA based on EFNB1 (Hsa)
- kif3a (kinesin family member 3A): implicated via orthology, IEA based on Kif3a (Mmu)
- rspo2 (R-spondin 2): implicated via orthology, IEA based on RSPO2 (Hsa)
- tbx15 (T-box transcription factor 15): implicated via orthology, IEA based on TBX15 (Hsa)

Further genes annotated to more specific terms (213):
gja1b, twist1b, meox1, c2cd3, ndel1a, yrk, tbx16l, p4hb, twist1a, polr1c, bmp2b, frem1b, nectin1b, wdr19, slc26a2, lck, porcn, tsr2, fgf9, mespba, smad6a, foxi3b, smad3b, irf6, nbas,
ift57, eftud2, myhc4, pthlha, cplane1, zrsr2, yes1, blk, nectin1a, erf, nedd4l, dhrs3a, frem1a, gli3, myh6, tgfbr2b, crebbpa, tcf12, mespab, ormdl1, smad3a, myhz1.1, rps23, runx2a, flna,
gdf6a, tmem107, wdr35, cacna1fb, frem2b, ccnq, her5, smyhc1, tmem107l, cacna1c, tgfbr1a, tgfb2, ofd1, ppp3cb, bmpr1bb, myhz1.1l, hdac6, msx2a, megf8, smo, zswim6, dhrs3b, tmem231, tgfbr1b, frem3,
smyhc2, alx3, rab34b, ep300b, fgfr1b, myhz2, flnba, shha, foxi2, grip1, myhz1.3, nolc1, pde4d, neil1, myh7l, porcnl, gdf6b, lyn, tgfb3, ripply2, polr1d, nog3, fynb, smad2, ormdl2,
msx2b, twist2, scnm1, ormdl3, gja1a, chrng, bbs9, ift122, myhz1.2, shhb, cacna1sa, dmrt2a, pde3a, ckap2l, nek1, fyna, alx4a, zic3, masp1, sf3b2, ripply1, her1, ift140, mespbb, crebbpb,
cacna1fa, myh7, specc1lb, tbc1d32, pthlhb, polr1a, tbx4, ppp3ca, smad6b, ednrab, pigb, lrp4, gdf3, cacna1da, gnas, tbx6, frk, si:dkey-243i1.1, recql4, ednraa, skib, myhb, alx4b, zic1, ihha,
foxi3a, rps28, twist3, nde1, cdk7, ror2, rab34a, cacna1sb, axin2, lmbr1, il11ra, ptk6b, prkar1ab, bmpr1ba, fgf10b, src, smyhc3, nog1, dhodh, tpm2, chuk, fgfr2, intu, bhlha9, rab23,
fgfr1a, wdpcp, prkar1aa, hoxa11b, si:ch1073-15f19.2, dmrt2b, sec24d, ripk4, mespaa, pora, cyp26b1, polr1b, runx2b, flnbb, porb, bmp2a, ihhb, ndel1b, frem2a, sost, tgfbr2a, fgf16, gdf5, fras1, cacna1db,
lfng, chsy1, llcp, fgfr3, ddx59, hoxa11a, specc1la, sf3b4, adamtsl4, fgf10a, ep300a, skia, hoxd13a
